Organism: Sus scrofa
Source: Gene Ontology annotations
Aspect: molecular function
Evidence codes: IEA electronic annotation

Genes annotated directly (2):
- ADH5 (alcohol dehydrogenase 5 (class III), chi polypeptide): enables, IEA
- ALDH3A2: enables, IEA

GO term: long-chain fatty aldehyde dehydrogenase (NAD+) activity
Catalysis of the reaction: a long-chain fatty aldehyde + H2O + NAD+ = a long-chain fatty acid + 2 H+ + NADH.
Identifier: GO:0050061
Synonyms: long-chain-aldehyde dehydrogenase activity
Parent terms: is a fatty aldehyde dehydrogenase (NAD+) activity
